# Natural killer cell, Blood, Nasopharyngeal Cancer

Organism: Homo sapiens
Source: CellMarker 2.0
Tissue: Blood
Condition: Nasopharyngeal Cancer

Marker genes (2):
- FCGR3A (Fc gamma receptor IIIa): experiment (PMID 33531485)
- NCAM1 (neural cell adhesion molecule 1): experiment (PMID 33531485)

Cell Ontology: CL:0000623
Papers: Tumour heterogeneity and intercellular networks of nasopharyngeal carcinoma at single cell resolution. Nature communications 2021 (PMID 33531485)
